GAD Gene-Disease Associations
Organism: Homo sapiens
Source: Harmonizome
Gene-disease associations curated from genetic association studies

## pancreatitis; sepsis; systemic infection
disease cluster belonging to disease group infection (Genetic Association Database)
Genes: TNF

## chronic renal failure; kidney failure, chronic; vasculitis
disease cluster belonging to disease group renal (Genetic Association Database)
Genes: IL1B, IL1RN

## autoimmune diseases; diabetes complications; diabetes mellitus, type 1; infection
disease cluster belonging to disease group immune (Genetic Association Database)
Genes: SLC11A1

## body mass index in women.
disease cluster belonging to disease group metabolic (Genetic Association Database)
Genes: IL1B

## coronary artery disease and plasma soluble thrombomodulin
disease cluster belonging to disease group cardiovascular (Genetic Association Database)
Genes: THBD

## lymph node involvement and other histopathological indicators of high metastatic potential
disease cluster belonging to disease group cancer (Genetic Association Database)
Genes: NME1

## cervical squamous cell carcinoma
A cervix carcinoma that has_material_basis_in squamous cells of the cervix. (Human Disease Ontology, DOID_3744)
Genes: CD28, CTLA4, ICOS

## hypertension; insulin; obesity
disease cluster belonging to disease group cardiovascular (Genetic Association Database)
Genes: GNB3

## left-right laterality defects
disease cluster belonging to disease group other (Genetic Association Database)
Genes: CFC1

## excessive fat accumulation
disease cluster belonging to disease group other (Genetic Association Database)
Genes: TNF

## diabetes mellitus type ii; diabetes mellitus, type 2; glucose intolerance
disease cluster belonging to disease group metabolic (Genetic Association Database)
Genes: G6PC2, HNF1A, PIK3CB

## eye diseases
Genes: FAS

## platelet aggregation; thromboxate
disease cluster belonging to disease group hematological (Genetic Association Database)
Genes: PTGS2

## factor vii deficiency; peripheral vascular diseases; venous thrombosis
disease cluster belonging to disease group cardiovascular (Genetic Association Database)
Genes: F7

## diabetes mellitus, insulin-dependent; diabetes mellitus, type 1; polyendocrinopathies, autoimmune
disease cluster belonging to disease group immune (Genetic Association Database)
Genes: INS

## clozapine-induced agranulocytosis
disease cluster belonging to disease group other (Genetic Association Database)
Genes: HSPA1A, HSPA1B

## liver neoplasms; pancreatic neoplasm; pancreatic neoplasms
disease cluster belonging to disease group cancer (Genetic Association Database)
Genes: KRAS

## asthma; drug therapy;
disease cluster belonging to disease group immune (Genetic Association Database)
Genes: HAVCR1

## breast neoplasms; colonic neoplasms; mammary neoplasms; ovarian neoplasm; ovarian neoplasms
disease cluster belonging to disease group cancer (Genetic Association Database)
Genes: BRCA1, BRCA2

## abortion, habitual; abruptio placentae; activated protein c resistance; placenta abruptio; thrombophilia
disease cluster belonging to disease group reproduction (Genetic Association Database)
Genes: F2, F5, MTHFR

## biliary tract neoplasms; gallstones
disease cluster belonging to disease group cancer (Genetic Association Database)
Genes: APEX1, APOB, APOE, LDLR, OGG1, XRCC1

## leukemia; lymphoma
disease cluster belonging to disease group cancer (Genetic Association Database)
Genes: MSH2

## aphasia, primary progressive; dementia
disease cluster belonging to disease group neurological (Genetic Association Database)
Genes: APOE

## gastritis, atrophic; helicobacter infections; metaplasia; stomach neoplasms
disease cluster belonging to disease group cancer (Genetic Association Database)
Genes: CXCL8, MIF

## aortic aneurysm, abdominal; hypertension
disease cluster belonging to disease group cardiovascular (Genetic Association Database)
Genes: ACE, AGTR1, MTHFR

## cervical neoplasm; neoplasm invasiveness; uterine cervical neoplasms
disease cluster belonging to disease group cancer (Genetic Association Database)
Genes: IL10

## hypertension; stroke, ischemic
disease cluster belonging to disease group cardiovascular (Genetic Association Database)
Genes: FGB

## alveolar bone loss; chronic periodontitis; dental plaque; gingival hemorrhage; gingival recession; periodontal attachment loss; periodontal pocket
disease cluster belonging to disease group unknown (Genetic Association Database)
Genes: IL6

## normalized brain volume, multiple sclerosis
disease cluster belonging to disease group immune (Genetic Association Database)
Genes: BICD1, FOXO3, KCNIP1, MXI1, SVIL

## cholesterol, hdl; lipids; blood pressure, arterial
disease cluster belonging to disease group metabolic (Genetic Association Database)
Genes: APOA1

